GOBP_MUSCLE_SYSTEM_PROCESS
Mus musculus, MSigDB 2026.2.Mm, GO biological process

muscle system process

Exact source: GO:0003012

Members (529):
3425401B19Rik, Abat, Abcc8, Abcc9, Acacb, Ace2, Acta2, Actc1, Actn2, Actn3, Ada, Adcy10, Adgrd1, Adk, Adora1, Adora2b, Adra1a, Adra1b, Adra2a, Adra2b, Adra2c, Adrb1, Adrb2, Adrb3, Agrn,
Agt, Agtr2, Aif1, Akap1, Akap13, Akap6, Akap9, Aldoa, Ang2, Ank2, Anxa6, Apbb1, Apbb2, Ar, Arg2, Arhgap42, Ark2n, Arpin, Asb2, Atp1a1, Atp1a2, Atp1a3, Atp1b1, Atp2a1, Atp2a2,
Atp2b1, Atp2b4, Atp8a2, Bbs2, Bdkrb2, Becn1, Bin1, Bmp10, Bmp2, Bmp4, C3, Cabp7, Cacna1c, Cacna1d, Cacna1g, Cacna1h, Cacna1s, Cacna2d1, Cacnb1, Cacnb2, Cacng1, Calca, Calcrl, Cald1, Calhm5,
Calm1, Calm2, Calm3, Camk2d, Camk2g, Camta2, Car3, Cartpt, Casq1, Casq2, Cav1, Cav3, Ccdc78, Ccn2, Ccn4, Cd38, Cdk5, Cdk9, Cers1, Cert1, Cflar, Chaer1, Chga, Chrm2, Chrm3,
Chrna1, Chrna3, Chrnb1, Chrnb2, Chrnb4, Chrnd, Chrne, Chrng, Clcn1, Cmya5, Col14a1, Col6a1, Comp, Csrp3, Ctdp1, Ctf1, Ctnna3, Cttn, Cxcr4, Cyba, Dag1, Dbn1, Ddit3, Ddx39b, Dlg1,
Dmd, Dmpk, Dock4, Dock5, Drd1, Drd2, Dsc2, Dsg2, Dsp, Dyrk1a, Ece1, Edn1, Edn2, Edn3, Ednra, Ednrb, Eef2, Ehd3, Eno1, Ep300, Errfi1, Ezh2, F2r, Fam3a, Fbxo32,
Fdps, Fgf13, Fkbp1a, Fkbp1b, Fkrp, Flna, Flt1, Foxo1, Foxo3, Foxp1, Fxyd1, G6pd2, G6pdx, Gaa, Gata4, Gata5, Gata6, Gatm, Gdnf, Ghrl, Ghsr, Gja5, Glra1, Glrx3, Gnas,
Gpd1l, Gper1, Grcc10, Grip2, Grk2, Gsk3a, Gsk3b, Gsn, Gstm7, Gsto1, Gtf2i, Gtf2ird1, Gtf2ird2, Gucy1a1, Gusb, Hamp, Hamp2, Hand2, Hcn4, Hdac4, Hey2, Homer1, Hrc, Hsbp1, Hsp90aa1,
Htr1d, Htr2a, Htr2b, Htr7, Igf1, Igfbp5, Il10, Il10ra, Inpp5f, Ins1, Ins2, Irag1, Itga2, Jarid2, Jsrp1, Jund, Jup, Kbtbd13, Kcna1, Kcna5, Kcnd2, Kcnd3, Kcne1, Kcne2, Kcne3,
Kcne4, Kcne5, Kcnh2, Kcnip1, Kcnip2, Kcnj2, Kcnj5, Kcnj8, Kcnma1, Kcnn2, Kcnn4, Kcnq1, Kdm4a, Kit, Klf15, Klf4, Klk1b1, Large1, Lck, Lep, Lmcd1, Lmna, Lmod1, Lmod2, Lmod3,
Map2k1, Map2k3, Map2k4, Map2k6, Mb, Mef2a, Mef2c, Meis1, Met, Mir208b, Mir448, Mkks, Mlip, Mrgprd, Mrtfa, Mstn, Mtor, Mtpn, Mybpc1, Mybpc2, Mybpc3, Myh1, Myh11, Myh13, Myh14,
Myh2, Myh3, Myh4, Myh6, Myh7, Myh7b, Myh8, Myl1, Myl2, Myl3, Myl4, Myl6, Myl6b, Myl9, Mylk, Mylk2, Mylpf, Mymk, Myoc, Myocd, Myod1, Myog, Myom1, Myom2, Myoz1,
Myoz2, Myoz3, Ndufs6, Nedd4l, Neurog1, Nfatc1, Nfatc3, Nkx2-5, Nmu, Nol3, Nos1, Nos3, Notch1, Npnt, Nppa, Nppb, Npr3, Npy1r, Nr3c1, Nr4a1, Nr4a3, Nup155, Oga, Oxgr1, Oxt,
Oxtr, P2rx1, P2rx2, P2rx3, P2rx4, P2ry1, Pak1, Pak2, Parp1, Parp2, Pawr, Pde4b, Pde4d, Pde5a, Pde9a, Pdlim5, Pgam2, Pi16, Pik3ca, Pin1, Pin1rt1, Pkp2, Pla2g6, Pln, Ppara,
Pparg, Ppp1r13l, Ppp3ca, Prkag3, Prkca, Prkd1, Prkg1, Prok2, Psen2, Ptafr, Ptger2, Ptger3, Ptger4, Ptgs1, Ptgs2, Ptk2, Rangrf, Rap1gds1, Rbm10, Rcsd1, Rem1, Rgs2, Rgs4, Rhoa, Rnf207,
Rock1, Rock2, Rpl10, Rpl10a, Rpl11, Rpl12, Rpl13, Rpl13a, Rpl14, Rpl15, Rpl17, Rpl18, Rpl18a, Rpl19, Rpl21, Rpl23, Rpl23a, Rpl24, Rpl26, Rpl27, Rpl27a, Rpl28, Rpl29, Rpl30, Rpl31,
Rpl32, Rpl34, Rpl35, Rpl35a, Rpl36, Rpl36a, Rpl37, Rpl37a, Rpl38, Rpl39, Rpl3l, Rpl4, Rpl41, Rpl5, Rpl6, Rpl7, Rpl7a, Rpl8, Rpl9, Rplp0, Rplp1, Rplp2, Rrad, Ryr1, Ryr2,
Ryr3, Scn10a, Scn11a, Scn1a, Scn1b, Scn2b, Scn3b, Scn4a, Scn4b, Scn5a, Scnn1b, Sco2, Selenon, Setd3, Sgcd, Shc1, Sirt1, Slc25a4, Slc8a1, Slc8a3, Slc9a1, Sln, Smad1, Smad3, Smad4,
Smad5, Smad7, Smpd3, Smtn, Snta1, Sod1, Sorbs2, Sphk1, Spx, Srf, Sri, Srl, Srsf1, Sstr2, Stac, Stac2, Stac3, Stc1, Strit1, Stub1, Sulf1, Sulf2, Sumo1, Synm, Tacr1,
Tacr2, Tacr3, Tbce, Tbx20, Tbxa2r, Tcap, Tead1, Tiam1, Tifab, Tmem38a, Tmem38b, Tmod1, Tmod2, Tmod3, Tmod4, Tnfrsf1a, Tnfrsf1b, Tnnc1, Tnnc2, Tnni1, Tnni2, Tnni3, Tnni3k, Tnnt1, Tnnt2,
Tnnt3, Tomm70a, Tpcn2, Tpm1, Tpm2, Tpm3, Tpm4, Trim63, Trim72, Trip10, Trpa1, Trpc3, Trpm4, Trpv1, Trpv4, Tshz3, Ttn, Twf1, Uba52, Ucn, Utrn, Uty, Vegfb, Vps54, Yy1,
Zc3h12a, Zdhhc21, Zfas1, Zfp418
